NID2
Homo sapiens, Enrichr library BioPlex 2017

Set type: proteins that physically interact with the named protein or belong to its complex
Resource: http://bioplex.hms.harvard.edu/

Genes (13):
- DEFA1 (defensin alpha 1)
- EPHA7 (EPH receptor A7)
- ETV6 (ETS variant transcription factor 6)
- GPR183 (G protein-coupled receptor 183)
- LGALS3 (galectin 3)
- LGALS9 (galectin 9)
- LYG2 (lysozyme g2)
- OLFM4 (olfactomedin 4)
- PILRA (paired immunoglobin like type 2 receptor alpha)
- PTPRK (protein tyrosine phosphatase receptor type K)
- SUSD4 (sushi domain containing 4)
- TAFAZZIN (tafazzin, phospholipid-lysophospholipid transacylase)
- TMEM25 (transmembrane protein 25)
